Set: Synthesis and degradation of ketone bodies
Species: Danio rerio
Database: FishEnrichr library KEGG 2019
Set type: genes taking part in a curated pathway

Genes (9):
acat1, acat2, bdh1, bdh2, hmgcl, hmgcll1, hmgcs1, oxct1a, oxct1b
